# BIOCARTA_CLASSIC_PATHWAY

Organism: Mus musculus
Source: MSigDB 2026.2.Mm, BioCarta pathways

Classical Complement Pathway. The complement system is part of the defense against invading cells and is composed of about twenty different proteins found in the plasma. When activated, complement proteins form a pathway of proteolytic reactions that culminates in the lysis of foreign cells. The complement system also stimulates phagocytosis of foreign cells and an inflammatory response. There are two different complement systems, the classical complement pathway initiated by antibody complexes on the cell surface, and an alternative complement pathway that is initiated without antibodies. The complement system proteins are named with a capital C followed by a number. A small letter after the number indicates that the protein is a smaller protein resulting from the cleavage of a larger precursor by a protease. In the classical pathway, the first step is the initiation of the pathway triggered by recognition by complement factor C1 of antigen-antibody complexes on the cell surface. When C1 complex interacts with aggregates of IgG with antigen on a cell's surface, two C1-associated proteases, C1r and C1s, are activated. Other factors like lipopolysaccharide also activate C1s. Once C1s is activated, it cleaves C4 to form C4b that then binds to the cell membrane of the cell being attacked. The proteolytic complement cascade is then amplified on the cell membrane through sequential cleavage of complement factors and recruitment of new factors until a cell surface complex containing C5b, C6, C7, and C8 is formed. The addition of a multiple C9 proteins creates the membrane attack complex results in a large pore that spans the membrane of the cell being attacked, allowing ions to flow freely between the cellular interior and exterior. Ions flow out, but large molecules stay in, causing water to flood into the cell and ultimately burst the cell from osmotic pressure.

Members (11):
- C2 (complement C2)
- C7 (complement component 7)
- C1s1 (complement component 1, s subcomponent 1)
- C9 (complement component 9)
- C6 (complement component 6)
- C4b (complement C4B)
- C1qa (complement component 1, q subcomponent, alpha polypeptide)
- C1qb (complement component 1, q subcomponent, beta polypeptide)
- Hc (hemolytic complement)
- C1ra (complement component 1, r subcomponent A)
- C3 (complement component 3)
